# Impaired use of nonverbal behaviors

Organism: Homo sapiens
Source: DisGeNET, all sources
Class: Mental or Behavioral Dysfunction

Score 0.1 to 0.3 (8):
- MECP2 (methyl-CpG binding protein 2)
- MEFV (MEFV innate immunity regulator, pyrin)
- PPP2R1A (protein phosphatase 2 scaffold subunit Aalpha)
- QARS1 (glutaminyl-tRNA synthetase 1)
- SNRPN (small nuclear ribonucleoprotein polypeptide N)
- SLC9A6 (solute carrier family 9 member A6)
- NLGN3 (neuroligin 3)
- NLGN4X (neuroligin 4 X-linked)

UMLS: C4021798
